Gene set: Lhx4
Species: Mus musculus (genes given as human orthologs)
Database: Harmonizome dataset JASPAR Predicted Mouse Transcription Factor Targets 2025
Description: LIM homeobox 4. This gene encodes a member of a large protein family which contains the LIM domain, a unique cysteine-rich zinc-binding domain. The encoded protein is a transcription factor involved in the control of differentiation and development of the pituitary gland. Mutations in this gene cause combined pituitary hormone deficiency 4. [provided by RefSeq, Dec 2010] (NCBI Entrez Gene Database, 89884)
Link: https://ncbi.nlm.nih.gov/gene/16872
Set type: transcription factor
Association: target gene-transcription factor associations predicted using known transcription factor binding site motifs
Measurement: association by computational motif search

Genes (867):
VN1R5, SPIN2B, OR8K3, ZNF34, PRAMEF7, OR5P2, DEFA6, PRL, OR5B3, OR4C15, EIF1AY, OR8G5, OR4A16, OR14C36, CLDN34, ALYREF, TAS2R14, OR5H15, OR8H3, OR2AG2, SYCP3, SPOP, IFNA7, OR7G2, OR7E24,
MRGPRX1, CCL21, CWC22, OR5AC2, RBMY1D, KLRC1, TAS2R10, OR7D4, MSANTD5, KRTAP4-3, HSD3B1, SSX4B, GZMB, FBXW12, OR4B1, OR5D3, PCDHB5, OR10AG1, OR5T2, OR5M11, SPATA31F1, OR4C11, OR14A2, REG1B, PRSS2,
POTEA, KRTAP10-11, OR2H1, OR5AL1, CSTA, OR2AK2, OR4C46, OR52N2, PCDHA4, SULT2A1, KRTAP4-5, APOBEC2, OR4D10, OR2AP1, MS4A6A, OR5K4, OR5W2, SLCO1A2, OR4X2, PMEL, OR8D2, OR2AJ1, OR4C45, OR4K15, RCBTB2,
OR4S2, SERPINB9, OR5D18, CLEC2D, OR51F1, OR4C16, SERPINA3, GSTM1, OR5I1, SERPINB3, CHGA, CERKL, NEUROD1, SIRPB1, TRIM5, UGT1A7, ZNF724, CES1, OR7G1, EPGN, OR56A3, OR8A1, CES2, AKR1B10, CYP3A5,
VN1R4, RDH16, CDC5L, OR5T3, OR5AN1, CRISP3, TAAR8, OR5K3, PRKAB1, RMDN2, SLC22A9, KTN1, CD200R1, OR51G1, FAM9B, ADAM20, TEX13D, H4C15, SERPINB2, OR10W1, DMTF1, OR4F17, AADACL4, OR10Q1, OR5P3,
MAGEA10, CD300LF, ITM2C, LDLR, BCLAF3, CDKAL1, CATSPERE, OR6C3, KRT222, OR5L1, ANKRD37, PCDHB3, TAF7, NLRP9, TMEM225, MYRFL, RGS18, RAD51B, CHIA, IDI2, MPLKIP, GTPBP1, OR9K2, OR11H7, ZNF780A,
LPIN2, MTFR2, OR6C1, PCDHGA11, PHF11, MBD3L5, OR5M1, OR2T7, OR4L1, NLRP4, MBNL1, SH2D1B, EPHA3, OR9G4, GREM2, GAPDH, PCDHA9, LIPM, KIAA1210, OR8B12, OR8I2, ADH7, ANKRD22, DRGX, MTERF2,
CLEC4C, TM9SF4, SEMA3A, ACBD7, ZNF429, OR6K2, OR11H4, OR2L13, CLCA4, NFIB, DYNC1I2, OR10G9, OR6X1, KRTAP4-12, OR6B3, GAL3ST3, ATP6V1H, OR6C76, UGT2A2, KRTAP13-3, TMEFF2, IFIT3, OR2A2, DSG1, ORM2,
TPP2, OR5M9, SLC10A2, SLC6A2, DHRS7C, HIPK4, L3MBTL4, TBC1D1, GTF2H2C, CMC4, CCDC172, SEPTIN11, ZFHX4, FEZF2, EML6, RHOG, OR2T5, CHRNA5, ADD3, TTC23, PSMC1, CNGA1, OR8U1, C5, SYNPO2,
TAS2R4, OR13G1, OR9A2, IL18RAP, ZNF212, TSHB, PZP, QRFPR, SIGLECL1, VANGL2, POP5, FABP9, OR8D1, TRAPPC3L, PCDHGA5, OR52R1, H2AL3, COPA, MFSD12, OR52N5, DCN, ZNF25, CYP2A7, TMEM260, PCDHB4,
IDI1, OR10Z1, OR10G6, NMS, GP2, HNRNPC, ZNF652, NEU3, F13B, DIPK1C, IL36RN, ANKRD40, OR8K5, RBBP5, OR2F2, FSHB, OR10X1, TAS2R13, DTHD1, ATP6V0D2, ARAP2, SGCG, SLC17A6, ARHGAP36, RPL36AL,
RBM4, OR52N4, COPB1, DEFB116, TNMD, OR52W1, LRGUK, H2BC4, SIAH3, COPS3, CCNB3, SFT2D1, TCHHL1, ABCB5, ACOT1, TMEM62, ACTBL2, LGALS12, CS, ENTPD4, OR5K2, OR6F1, VPREB1, DEFB113, IQCB1,
HOXC6, RPAP2, HAVCR1, COX17, DDX18, MMP27, MC2R, INTU, RPLP1, OR51F2, TRAT1, FCER2, LY6S, TAF6, DPY30, TRIM31, ING1, DLGAP1, SLC60A2, CAPZA1, EIF4E, SCN2A, CNPY4, RASL11A, OR4F15,
OR6C70, TAF1B, PLPP3, HOXA4, MDN1, KRT20, PARP16, PCDHA5, ZNF775, TMIGD1, MS4A7, TAS2R46, OR10A2, EVX1, KCNJ13, OR1J1, THOC1, UCHL3, PCDHGB5, LANCL2, RAD21L1, SYNGR2, TMEM217, SPINK7, TMT1A,
TCF7L2, H2BC13, TCL1B, ADCK1, OR5AP2, UCN3, OR8B3, MAPRE2, TMPRSS11D, MTMR2, CDH19, CABS1, OR2T8, OR51A7, OR8G3, PCDH18, WDR36, IRGM, OGFRL1, NAA25, EFCAB10, SLC38A9, CSF3R, OR2D2, ACBD5,
JAGN1, LY96, ATP6AP2, PHYHIPL, GPR75-ASB3, SERPINB6, GPX1, OR51Q1, MED30, COX16, SUCLG1, OR11G2, SLC7A13, SLC35F6, PXT1, KMT5C, CSN1S1, CWF19L2, OR4F6, MAB21L1, OR1B1, ACSM2B, SASS6, GPR75, ACADL,
TCP10L, OR5D14, ZRANB1, MIOX, CLINT1, GNG5B, FRMPD4, LRRC10, PSTPIP2, SDF2, PRTG, OR2D3, ALKAL1, C1QL2, KRT28, ST20-MTHFS, MAD1L1, COL11A2, CALM1, SLC24A4, TENT5D, OR8U3, MRPL35, OR13C3, OR13C8,
AVEN, XNDC1N, CACNA1D, TRIM22, CSMD3, QPCT, ALAS2, NUDT1, FSD2, IL21, ASB4, PTH2R, OR10G3, NOX4, CHRNA6, DHX32, CLEC12A, MED27, LRRC18, CDC25A, MTPAP, AADAC, ASCL4, TMEM213, ANGPTL3,
FBXO46, M6PR, MICA, IMMP2L, ANXA3, RNF121, TAMM41, ZNF207, MPG, FSTL5, MMP12, IBSP, PTPRQ, OR13J1, OR4C6, LOC112694756, NTN1, ARL13B, SLC28A1, OSGEPL1, SMPX, NDUFB11, LOC107987479, FMO4, MINDY4B,
GBP2, OR2A14, PSME1, PACSIN3, PDLIM3, TFEC, GJA5, NPVF, CASP1, CUL5, ENPP3, SLC4A10, ALDH9A1, HDGFL2, GRAMD2B, CCDC148, OR10H3, STYX, SELL, AP4S1, H3Y2, OR10K1, SLC16A4, ANXA10, SLPI,
MTDH, NFU1, PCDHGA7, PSKH1, TTC32, SYTL5, OR5J2, KAT2B, KCNH8, TMX3, NUP160, BPIFB6, VWA8, ZC3H12B, CHD9, OR5B2, SYNGR1, TCEAL6, GMPR2, KIFC3, AGAP2, STAP1, MACC1, CCL23, DEFB110,
MKRN2OS, CYLD, OGN, BRS3, UPK1B, LCE5A, GPR22, TDG, FGFR1, MANBAL, GNAS, RBMXL1, SENP2, ZNF233, SLC14A2, FCGRT, LYG1, CENPW, KLHL8, PRR23B, MSRB2, ISOC2, DRD3, OR10D3, SPINK5,
SPINK6, VLDLR, HAO1, SULT1E1, ZKSCAN1, TMEM232, NDUFAF1, HSPA9, ARMCX1, PIK3C2G, SLITRK1, PKHD1L1, OR2A12, NAV2, NHLH2, GRAMD1C, ABCB7, CCKAR, METTL18, CDH10, HCFC1R1, PLA2G4C, CUL2, METTL2B, TFEB,
PPT1, OTUD6B, RMP64, LIPT2, PCDHB7, PGAP1, FIRRM, MOGAT1, PLPPR2, SCPPPQ1, TGFBRAP1, DEFB4B, SKA1, SYSRN, NR2C2AP, TEX47, FZD2, S100Z, TNIK, WT1, CYLC1, IFT38, SGPP2, DCAKD, OXA1L,
SPATA13, MPRIP, TMEM72, OR4A47, RPUSD2, SERINC3, GXYLT1, POLR3B, OR52E4, G2E3, OR2V2, RETNLB, AP5M1, ARHGEF33, COG7, BARHL1, PHOSPHO2, METTL9, LENG8, NMT1, OR56A4, ID2, HIF1AN, SH3D19, SERPINB12,
TBPL2, ACE2, MRPL9, M1AP, AKR1E2, BPIFA1, OR12D3, SLC9C2, OR10C1, CLK4, CNRIP1, STRC, TAL2, GFAP, SYT16, BPIFC, MAIP1, RNASE3, RNASEH2B, HIKESHI, MAP2K7, SPESP1, RNF6, TINAGL1, ERH,
KRTAP13-2, OR51S1, FABP2, TTLL1, DPPA3, BCL2L15, VCAN, FLRT2, SLC38A5, GNE, CFAP210, ALDH3A1, AARS2, OR1D2, PRR27, TECTA, LBX1, H2BW1, SERPINC1, MLH3, HAVCR2, SPATA46, GFRA3, PCDHGA4, CLCN7,
VPS37C, PRMT2, TENT4B, PIGV, PIGK, SPATA9, CRISPLD1, ARRDC3, IRAK1BP1, OR1A2, MYCBP, MRE11, KRTAP3-3, EFCAB5, PPP1R2B, TMEM94, PPM1A, CRACD, CTLA4, CCDC178, SERPINA2, OR52E5, OTUB2, P2RY12, MYPN,
CMKLR2, GRID2, XRRA1, SPCS3, DAAM1, SLC8B1, MS4A3, OR8J3, HNRNPL, BCL11B, VXN, HERC6, CADM1, GABRR3, NXPE2, SLC9A4, HTR2A, MSS51, OR2A25, KIAA1614, RABEPK, TOP3B, AGTPBP1, RPL36, LRRIQ1,
RFTN2, GLTPD2, CUBN, RBMX, TIMM17A, EPHX4, EMC2, AMELX, SLC26A3, SNX6, CABYR, CCR5, FILIP1, OR5F1, YARS2, GJA1, RCOR1, PPP1R1C, DNAH5, ATP5F1B, SELENOT, ATP11B, SMIM40, PKD2L2, SPATA7,
OLR1, TMEM74, PPM1K, CLPTM1, OR10A3, LPAR6, SULT6B1, TET3, PBDC1, CHD4, C1QTNF7, GFRAL, CHCHD4, B3GNT5, LNX1, SGMS2, CCR3, HOXB8, DEFB105B, NR4A2, ART4, JPT2, DCTN3, TMEM167A, KRTAP15-1,
RNGTT, PANK4, STK35, OR9G9, OR2A1, STX19, LSM14A, STK4, ZNF317, RLIG1, OR4K1, FHIT, TRDN, RNASEH1, ARMCX4, CCDC141, SPINK14, LPAR4, SYT4, ARMC3, CWC25, TP53RK, EYA1, FPR2, DNAH7,
NRAS, FBLIM1, COX10, HSBP1L1, EPC1, LARP7, DDA1, OR2K2, ARPC1B, ADCYAP1, OR5AS1, FOXD1, CAPN12, CLRN2, OXNAD1, GMNC, PTPRB, ACMSD, PIK3C3, C1RL, KLHL7, ABHD4, ZKSCAN4, MAMLD1, OR13A1,
MAP3K14, ZNF569, AGTR1, HRK, MKNK2, PCK1, NXF1, PRDX5, SNCG, DEFB123, CYCS, CCR2, CIMAP3, AGXT2, NDFIP2, RNLS, OR3A1, CLPS, PPP2R1A, TMCC3, HCFC2, LILRB5, APPL1, OR56B2, KLRB1,
SPINK13, BTN3A1, TMPRSS11F, MAD2L1, TUFM, GOSR1, PLAAT3, OR10G2, S100A9, SPATA4, THOC2, AMTN, ODAD2, KRT40, RFPL4B, TRIM21, TUT4
